Organism: Homo sapiens
Source: Harmonizome dataset TargetScan Predicted Conserved microRNA Targets
Set type: microRNA
Association: target gene-microRNA associations predicted using conserved miRNA seed sequences
Measurement: association by computational motif search

Genes (219):
ZC3H7A, ARL4D, EPS15, GOPC, MBD2, LGI2, ZNF688, PPP1R12B, TENT2, ZZEF1, DTNA, CCSER2, TRIM33, LAMP1, TMEM248, KAT8, MMGT1, MTCL1, EIF4G1, SEC61A2, RAD21, RNGTT, EXOC6, GPR65, VSTM2A,
TASOR, HNRNPUL2, STARD4, GSK3B, SRSF10, USP32, KDM5B, RBM47, USP6, NPVF, BBC3, TMOD2, JARID2, ZNF322, CCN2, CAST, MTF2, SLC35F1, SVEP1, SLC16A14, PDZD2, TGFBR2, FMNL1, RNF216, ANKHD1,
SCN3A, DNAJC8, SON, SCN2A, RIMS1, SIX3, SRRM4, TM9SF4, SDC3, EIF4G2, ZFAND5, ELOC, DNAJA2, SBF1, ZMYM4, BMP8B, RUSC1, PUM2, CELF2, MYCN, APC2, LRIT1, F11R, CFL1, HECW1,
PIK3C2B, NT5DC3, NDST3, TAMALIN, GLG1, SIRPA, LCOR, SINHCAF, BCL9L, COPS2, HSF2, KMT2D, SPCS3, TRIB2, PPP1R3F, PICK1, CLASP1, PLXNB1, ATL2, CTNNB1, SLC9A1, DUSP16, RSBN1, DZIP1, SELENOT,
CD47, DNAJB5, GATAD2B, FUT9, ELK1, KCNQ3, KEAP1, RTN3, FBXO41, UBFD1, POU2F1, STX7, KIF5B, PPP1R12C, TRAPPC14, ARCN1, PPP4R3B, AJAP1, UBE2L3, HNRNPC, ZBTB7B, GARRE1, CAB39, SFRP2, YY1,
BPNT2, SLC5A3, CNP, CACNA1C, TMOD4, BRD3, MYOD1, ZNRF3, ARHGEF3, HCN1, CNKSR2, H3-3A, RHBDD1, GPHN, NFATC3, DKK1, TTC14, CAPN15, PPP1R8, MN1, SETX, HNRNPH2, TSPOAP1, CLDN22, CBL,
FHL1, SEMA4B, BCL11A, HNRNPA3, SCRT2, DLGAP2, ERP44, NAMPT, PRTG, NF1, CPSF6, PRICKLE2, SYNCRIP, LRRTM3, CRKL, AFF2, ZNF362, NSG2, OSBPL6, RB1CC1, TLX3, FHIP2A, SSC4D, ULK2, BMP7,
NR4A3, PPP1R9B, BNC2, SETD1A, FZD8, STMN2, MXD1, FOXK1, EIF1AX, CASZ1, IREB2, ASIC1, IRS1, FRMPD4, RAB8B, TSHZ2, BMP8A, MTCP1, HMGXB4, CASK, NOL4L, ZNF770, SASH1, NEGR1, UBL3,
PPP3CA, ATG7, TGFBR1, FAXC, RORA, KPNA4, SRSF1, MYO10, PAX2, KLF13, USP13, PAX7, PDE4D, LSM8, CMTM4, NUFIP2, KPNA1, SHANK2, AAK1

Set: hsa-miR-5095
Link: http://www.targetscan.org/cgi-bin/targetscan/vert_70/targetscan.cgi?mirg=hsa-miR-5095
